Organism: Mus musculus
Source: Mouse Genome Informatics, Mammalian Phenotype annotations of single-gene genotypes

Genes whose perturbation gives this phenotype (1):
- Nphp3 (nephronophthisis 3 (adolescent)): Nphp3<pcy>/Nphp3<pcy> PMID:1883968

Phenotype: intracranial aneurysm
a protruding sac within the cranial space formed by the dilation of the wall of an artery or a vein resulting from a weakening of the vessel wall
Identifier: MP:0010478
Parent terms: is a aneurysm
